Organism: Rattus norvegicus
Source: Rat Genome Database disease ontology annotations
Evidence codes: ISO sequence orthology

Genes annotated directly (3):
- Srebf2 (sterol regulatory element binding transcription factor 2): ISO PMID:16316337
- Sdha (succinate dehydrogenase complex flavoprotein subunit A): ISO from ClinVar PMID:25720320
- Sdhd (succinate dehydrogenase complex subunit D): ISO from ClinVar PMID:17041923

Disease: Glomus Jugulare Tumor
A paraganglioma involving the glomus jugulare, a microscopic collection of chemoreceptor tissue in the adventitia of the bulb of the jugular vein. It may cause paralysis of the vocal cords, attacks of dizziness, blackouts, and nystagmus. It is not resectable but radiation therapy is effective. It regresses slowly, but permanent control is regularly achieved. (From Dorland, 27th ed; Stedman, 25th ed; DeVita Jr et al., Cancer: Principles & Practice of Oncology, 3d ed, pp1603-4)
Identifier: DOID:9002449
Synonyms: familial glomus tumors, 1; glomus jugulare tumors
Parent terms: is a paraganglioma
